Gene list: Biliary Atresia
Species: Homo sapiens
Database: Enrichr library GeDiPNet 2023
Set type: genes associated with a disease
Resource: http://gedipnet.bicnirrh.res.in/

Genes (17):
ADD3-AS1, BBS1, CBR4, EFEMP1, ERCC4, GATA6, GPC1, HAMP, HPCAL1, LINC02492, LY86-AS1, RBFOX1, RFX6, RNU6-484P, WDR70, ZDHHC24, ZIC3
